resistance to chemicals: increased (DH334)
Saccharomyces cerevisiae S288C, Saccharomyces Genome Database phenotype annotations

Parent terms: is a resistance to chemicals: increased

Genes whose perturbation gives this phenotype (1):
- SIC1 (cyclin-dependent protein serine/threonine kinase inhibiting protein SIC1): null, classical genetics PMID:17622795
